Organism: Homo sapiens
Source: Enrichr library GO Biological Process 2026
Set type: genes annotated to a Gene Ontology biological process
Resource: http://www.geneontology.org/

Genes (10):
ABCB6, ABCB7, ABCC5, MCOLN1, SCARA5, SLC11A1, SLC11A2, SLC39A14, SLC39A8, SLC40A1

Set: Iron Ion Transmembrane Transport (GO:0034755)
